Organism: Homo sapiens
Source: ENCORI (starBase), predicted sites supported by Argonaute CLIP-seq

Targets (1833):
A1CF, AAGAB, AAK1, AASDHPPT, ABCA2, ABCC10, ABCC2, ABCC5, ABCG2, ABHD14B, ABHD17C, ABHD18, ABHD2, ABI3BP, ABL2, ABRAXAS2, ABT1, AC004080.3, AC004687.2, AC004805.1, AC012184.2, AC012213.5, AC013489.1, AC018523.2, AC022400.5,
AC048338.1, AC048338.2, AC068547.1, AC068580.4, AC068946.2, AC069544.1, AC104581.2, AC106886.5, AC113554.1, AC132217.2, AC244197.3, ACAD9, ACAP3, ACE, ACER2, ACER3, ACP1, ACP3, ACTA1, ACTB, ACTG1, ACVR1B, ACVR1C, ACVR2A, ACVR2B,
ADA, ADAM11, ADAM15, ADAMTS1, ADAMTS19, ADAMTS4, ADAMTS5, ADARB1, ADCY9, ADD2, ADGRG1, ADGRG6, ADGRL4, ADIPOR2, ADM, ADM2, ADRB1, ADRB2, ADRB3, AEN, AFF4, AGL, AGO1, AGO3, AGO4,
AHCTF1, AHCYL2, AHDC1, AIDA, AIFM1, AIMP1, AKAP1, AKNA, AKT2, AL031708.1, AL121758.1, AL136295.4, AL160269.1, AL591806.2, AL592490.1, ALDH1L2, ALDOC, ALG8, AMD1, AMMECR1L, AMOT, ANGPTL2, ANKFY1, ANKRA2, ANKRD13C,
ANKRD2, ANKRD46, ANKRD49, ANKRD52, ANO6, ANO7, ANP32E, AP1S1, AP3S2, APBB3, APC2, APH1A, API5, APOBEC3C, APPBP2, ARCN1, AREL1, ARFGEF2, ARHGAP12, ARHGAP18, ARHGAP19, ARHGAP20, ARHGAP28, ARHGAP8, ARHGEF12,
ARHGEF39, ARHGEF7, ARID1B, ARID3A, ARID3B, ARIH1, ARK2C, ARL4D, ARL5A, ARL5B, ARPIN-AP3S2, ARPP19, ARPP21, ARRB2, ARRDC4, ASAP1, ASAP2, ASCC3, ASH1L, ASIC1, ASPNAT, ATF3, ATF7IP, ATG10, ATG9A,
ATL2, ATOSA, ATOSB, ATP13A3, ATP2A2, ATP2B1, ATP2B3, ATP2B4, ATP5MC2, ATP5MJ, ATP6V1B2, ATP6V1C1, ATP6V1D, ATP6V1F, ATP6V1G1, ATP7B, ATP8A2, ATPAF1, ATR, ATXN1L, ATXN7, ATXN7L3, ATXN7L3B, AUP1, AURKA,
AURKB, AXIN2, B3GNT5, B4GAT1, BACE2, BACH1, BACH2, BBX, BCAM, BCAP29, BCCIP, BCL2L2, BCL9, BCL9L, BEGAIN, BEND4, BIN3, BIRC3, BLOC1S1, BLOC1S4, BLOC1S6, BMP5, BMPR1A, BPNT2, BRAF,
BRCA2, BRCC3, BRD3, BRD4, BRF2, BRMS1L, BRWD1, BRWD3, BSDC1, BTBD3, BTF3L4, BTG2, BTN2A1, BUD23, BZW1, BZW2, C11orf86, C18orf21, C19orf12, C19orf47, C19orf53, C1orf159, C1orf21, C2orf68, C3,
C3orf38, C3orf52, C6orf120, C6orf141, C8orf58, CA2, CACFD1, CADM2, CALCOCO2, CALD1, CALM1, CALM2, CALU, CAMKV, CANT1, CAP2, CAPN15, CAPRIN2, CARM1, CARNMT1, CASP3, CAT, CBARP, CBFA2T3, CBL,
CBR4, CBX2, CBX5, CCDC71L, CCL22, CCL7, CCND1, CCND2, CCNF, CCNJ, CCNY, CCR7, CCSAP, CCSER1, CCT2, CD164, CD200R1, CD276, CD44, CD46, CD59, CD74, CD80, CDC23, CDC25A,
CDC25B, CDC34, CDC42EP3, CDC42SE1, CDC50A, CDC6, CDCA7L, CDCA8, CDH1, CDIN1, CDK12, CDK16, CDK6, CDK8, CDKN1A, CDV3, CEBPD, CECR2, CELF1, CEMIP2, CENPK, CEP120, CEP290, CEP55, CEP57,
CEP85L, CERCAM, CERS2, CFL2, CGN, CHAC2, CHD3, CHD4, CHD7, CHD9, CHIC1, CHM, CHRAC1, CHST3, CHTOP, CHUK, CHURC1, CIAO1, CISH, CKM, CLASP1, CLCN5, CLCN6, CLCN7, CLDN1,
CLDN12, CLIC4, CLINT1, CLOCK, CLP1, CLPX, CLUH, CMAS, CMTM6, CNIH1, CNOT11, CNOT2, CNOT4, CNOT6, CNOT8, CNP, CNTNAP1, CNTRL, COG5, COIL, COL15A1, COL1A1, COL1A2, COL24A1, COL3A1,
COL4A1, COL4A2, COL4A5, COL4A6, COL5A2, COL6A3, COLGALT1, COPB1, COQ7, COX10, CPA4, CPEB2, CPEB3, CPEB4, CPOX, CPSF1, CRAMP1, CREB3L2, CREB5, CREBRF, CREM, CRK, CRTAP, CRTC3, CRY2,
CS, CSNK1E, CSNK1G1, CSNK2A1, CSRNP3, CTDSPL2, CTNND2, CTNS, CTPS1, CTPS2, CTSA, CTSB, CTSL, CTTNBP2, CUX1, CXCL8, CYP2R1, CYP2U1, CYSTM1, CYTH3, DAAM1, DAB1, DAPK1, DARS2, DAZAP2,
DBF4B, DCAF15, DCAF16, DCBLD2, DCPH1, DCUN1D2, DDHD1, DDI2, DDN, DDOST, DDX19A, DDX19B, DDX3X, DEF8, DENND11, DENND5B, DET1, DHTKD1, DIABLO, DIAPH2, DICER1, DIMT1, DIP2A, DKK3, DLC1,
DLST, DMD, DMTF1, DNAAF9, DNAJA2, DNAJB1, DNAJB11, DNAJB14, DNAJB9, DNAJC1, DNMBP, DNMT3A, DNTTIP2, DOCK1, DOCK10, DOCK4, DOCK5, DOK3, DORIP1, DOT1L, DPAGT1, DPH1, DPH3, DPY19L4, DRAM1,
DSEL, DST, DTX2, DUS4L-BCAP29, DUSP1, DUSP16, DUSP18, DUSP2, DUSP3, DUSP4, DUSP5, DUSP6, DUSP7, DUSP9, DYRK1A, DYRK2, DZIP1, E2F2, E2F5, E2F6, E2F7, EAF1, ECHDC1, EDA, EDEM3,
EDN1, EEA1, EEF2K, EFCAB14, EFHD2, EFNB3, EGLN2, EGLN3, EHBP1, EHF, EI24, EIF1AD, EIF1AX, EIF2S3, EIF3J, EIF4EBP1, EIF4EBP2, EIF4G2, EIF5B, ELAVL3, ELF4, ELK4, ELOVL4, EMB, ENDOD1,
ENSA, ENTPD7, ENTREP3, EOGT, EPC1, EPHA4, EPHA7, EPN2, ERC1, ERCC6, ERGIC1, ERGIC2, ERH, ERO1A, ERP29, ERRFI1, ESPL1, ESRP2, ETNK1, ETV3, EXOC5, EXT1, EYA3, F11R, FADS2,
FADS3, FAM135A, FAM217B, FAM219A, FAM219B, FAM222B, FAM234B, FAM3C, FAM43A, FAM47E-STBD1, FANCC, FARP1, FAS, FASTK, FBXL12, FBXO22, FBXO32, FBXO45, FBXW2, FEN1, FERRY3, FGD6, FGF5, FGFR1, FGFRL1,
FGR, FHIP2A, FIGN, FIGNL2, FKBP10, FKBP3, FKTN, FLNA, FLRT2, FNDC3A, FNDC3B, FNIP1, FNIP2, FNTB, FOS, FOXN3, FOXP1, FOXP2, FOXRED1, FRAT2, FRS2, FUS, FUT8, FUT9, FXYD5,
FZD3, FZD4, G3BP1, GALC, GALNT1, GALNT10, GALNT2, GAN, GANAB, GAS7, GATM, GBP1, GDA, GDAP1, GDAP2, GDF6, GEMIN5, GEMIN7, GFM1, GFOD1, GFPT1, GGA2, GGA3, GHR, GIPC1,
GIT2, GJC1, GLB1, GLO1, GLS, GLUL, GLYR1, GMNN, GMPPA, GNB4, GNG5, GNPTAB, GOLGA4, GOLGA7, GOLGA8A, GOLGB1, GOLT1B, GOPC, GPAT3, GPAT4, GPATCH8, GPN1, GPR107, GPR137, GPR137B,
GPR157, GPR63, GPX7, GPX8, GRAMD1B, GRB10, GRB2, GREB1L, GRHL2, GRIN3A, GRK3, GRPEL2, GTPBP2, GXYLT1, GYG2, GYS1, H2AC15, H2AZ2, H6PD, HABP4, HAND1, HAND2, HAS2, HCFC2, HDLBP,
HEATR3, HECTD4, HEG1, HELLS, HELZ, HIC1, HIC2, HIF1AN, HIP1, HIPK2, HMGA1, HMGA2, HMGCR, HMGCS1, HMGXB4, HMMR, HNRNPC, HNRNPF, HNRNPUL1, HOMER1, HOMER2, HOMEZ, HOOK1, HOXA1, HOXA10,
HOXA9, HOXB13, HOXB4, HOXB5, HOXB6, HOXB7, HOXC10, HOXC11, HOXD1, HRC, HS2ST1, HSPB7, HTD2, HUWE1, HYCC1, HYOU1, ICMT, IDH2, IDS, IFI44L, IFITM10, IFNLR1, IFT54, IFT80, IGDCC3,
IGDCC4, IGF1R, IGF2, IGF2BP1, IGF2BP2, IGF2BP3, IGSF3, IKZF2, IL6R, ILRUN, IMPACT, IMPDH1, INO80, INO80B-WBP1, INO80D, INPP5A, INPP5B, INSR, INTS2, INTS6L, IP6K2, IPO4, IPO9, IQANK1, IQCB1,
IQGAP3, IRAK2, IRF4, IRGQ, IRS2, ISCA2, ISL1, ISLR, ITGA1, ITGA2, ITGAV, ITGB3, ITGB8, ITPRID2, JAM3, JCAD, JOSD1, JUNB, KAT6A, KATNAL1, KBTBD6, KCMF1, KCNC1, KCNC4, KCNJ11,
KCNK6, KCTD10, KCTD15, KCTD19, KCTD2, KCTD21, KDM3A, KDM5B, KGD4, KHNYN, KIAA0319L, KIAA0930, KIF1B, KIF21B, KIF2A, KIFC2, KLF9, KLHDC3, KLHL15, KLHL2, KLHL24, KLHL36, KLHL9, KLK6, KMT2D,
KPNA1, KPNA4, KPNA5, KRAS, KREMEN1, L2HGDH, LAMA1, LAMC1, LAMP2, LARP1, LARP4B, LASP1, LATS2, LBH, LBR, LCA5L, LCOR, LDB3, LDLR, LEPROT, LEPROTL1, LETM1, LGR4, LHFPL2, LIAT1,
LIFR, LIMD1, LIMD2, LIMK2, LIN28B, LIN52, LINGO1, LIPH, LIPT2, LMNB1, LNPEP, LNPK, LNX1, LONRF2, LOXL3, LPGAT1, LRCH4, LRFN4, LRIG2, LRIG3, LRRC1, LRRC10, LRRC17, LRRC20, LRRC23,
LRRC3, LRRC41, LRRC59, LRRC8B, LRRFIP1, LSM11, LSM6, LTAP1, LTBP2, LTN1, LYN, LYPD3, LYVE1, MACF1, MACIR, MAFG, MAML3, MAN2A1, MAN2A2, MANEAL, MAP1B, MAP3K1, MAP3K21, MAP3K3, MAP3K4,
MAP4K3, MAP4K4, MAPK1, MAPK11, MAPK6, MAPK8IP1, MAPRE1, MARCHF7, MARCKS, MARCKSL1, MARK3, MARS1, MARS2, MATCAP1, MATR3, MBD2, MBD6, MBOAT2, MBTPS2, MCCC2, MCFD2, MDFI, MDM4, MEAK7, MED1,
MED13L, MED24, MED28, MED6, MED8, MEF2D, MEIS2, MEST, METTL16, METTL9, MEX3A, MEX3D, MFAP3L, MFNG, MFSD12, MFSD8, MGA, MGAT4A, MGAT4C, MGLL, MGME1, MIB1, MIDEAS, MIDN, MIEF1,
MIER1, MIER2, MIER3, MINK1, MIOS, MISP3, MKLN1, MLEC, MLLT10, MLLT11, MMACHC, MMD, MMGT1, MMP1, MMP16, MMS22L, MNT, MOB4, MOCS3, MOGS, MON2, MOSMO, MPDZ, MPPED1, MPST,
MRPS25, MRPS6, MRTFB, MSANTD4, MSH6, MSI2, MSN, MTCH1, MTDH, MTF2, MTFR1, MTHFD2, MTMR14, MTMR2, MTMR4, MTTP, MTUS1, MTX3, MUC1, MXD1, MYCBP2, MYCL, MYCN, MYH10, MYO19,
MYOF, MYORG, MZT2B, NAA15, NAA20, NAA30, NAA40, NAB1, NAP1L1, NAPEPLD, NAT14, NCAM2, NCLN, NCOA3, NCOA4, NCOA6, NCOR1, NCOR2, NCSTN, NDFIP2, NDST2, NECTIN2, NECTIN3, NEDD4, NEDD4L,
NEK4, NEK7, NEK9, NEMP1, NEO1, NFAT5, NHLRC2, NHLRC3, NID2, NIPA1, NKAPD1, NKIRAS2, NLK, NLN, NME4, NME6, NMNAT2, NOC3L, NOL4L, NOTCH2, NPEPL1, NPHP3, NPTX1, NQO1, NR1D2,
NR4A1, NR6A1, NRARP, NRAS, NRCAM, NRP2, NRTN, NSD1, NSD3, NT5C3B, NT5DC3, NTN4, NUMBL, NUP155, NUP160, NUP98, NXPH1, OCRL, OGG1, OLR1, OMG, ONECUT2, ONECUT3, OPA3, OSBP2,
OSBPL3, OSMR, OTUD3, OTUD4, OTULIN, OVCA2, OXA1L, OXCT1, P4HA2, PABPC3, PAF1, PAFAH2, PAG1, PAK6, PALD1, PAPPA, PAPSS2, PAQR3, PARD6B, PARD6G, PARM1, PARP14, PARP9, PARS2, PATL1,
PBRM1, PBX1, PBX3, PCBP4, PCDH20, PCGF3, PCNA, PCNP, PCNX1, PCTP, PCYOX1, PCYOX1L, PDCD11, PDCD4, PDCD6IP, PDE12, PDE2A, PDE4A, PDE4B, PDGFB, PDHB, PDIA3, PDLIM4, PDLIM5, PDLIM7,
PDP2, PDPR, PDSS1, PDZD8, PEG10, PEX11B, PFKFB3, PFKFB4, PGAP2, PGAP3, PGAP4, PGAP6, PGM2L1, PGM3, PGR, PGRMC1, PGS1, PHACTR2, PHACTR4, PHAF1, PHB2, PHC3, PHF8, PHLDB2, PHLPP2,
PHTF2, PHYHIP, PI4K2B, PIAS4, PIEZO2, PIGA, PIGN, PIGU, PIGX, PIK3IP1, PITPNM3, PKD1, PKIA, PKN2, PKN3, PLA2G15, PLA2G3, PLAGL2, PLCB2, PLD3, PLEKHA3, PLEKHA8, PLEKHG4, PLEKHG6, PLEKHH1,
PLEKHO1, PLPP6, PLSCR3, PLXNA1, PLXNC1, PLXND1, PM20D2, PMAIP1, PMF1, PMP22, PNKD, PNN, PNP, PNPLA3, POFUT4, POGZ, POLD3, POLE, POLE3, POLL, POLQ, POLR2D, POLR3A, POLR3D, POM121,
POM121C, PORCN, POU2AF1, POU2F1, PPARGC1B, PPAT, PPIL2, PPIL4, PPP1R15B, PPP1R16B, PPP1R2, PPP2R2A, PPP2R5C, PPP3CA, PPP3R1, PPP4C, PPTC7, PRDM1, PRDM2, PREX1, PRKAA2, PRKAB2, PRKAR2A, PRKCE, PRKD3,
PRLR, PRMT2IP, PRNP, PRPF38B, PRPF39, PRR13, PRR22, PRR5-ARHGAP8, PRRC2C, PRRX1, PRSS22, PRTG, PSD3, PSENEN, PSKH1, PSMB2, PSME3, PSME4, PTAR1, PTBP2, PTCH1, PTCHD1, PTCHD4, PTGS2, PTPRD,
PTPRJ, PTPRU, PUDP, PURB, PURG, PUS7L, PVR, PXDN, PXMP4, QARS1, RAB11FIP4, RAB22A, RAB25, RAB2B, RAB39A, RAB3GAP2, RAB3IP, RAB40B, RAB40C, RAB8B, RABEP1, RAC1, RAD9A, RALB, RALGAPB,
RALY, RAMAC, RANBP17, RANBP2, RAP2C, RAPGEF5, RASGRP1, RASL10B, RASSF3, RASSF8, RB1, RB1CC1, RBFOX2, RBM12B, RBM19, RBM23, RBM38, RBMS1, RBMS2, RBPMS, RBSN, RDH10, RDX, REEP3, REEP4,
REL, RELL1, REPIN1, RETREG3, REV3L, RFC1, RFFL, RFWD3, RFX6, RGMA, RGS16, RGS3, RHOBTB3, RHPN2, RICTOR, RIF1, RIMOC1, RIOK3, RIPK2, RMI2, RND3, RNF114, RNF122, RNF13, RNF139,
RNF144B, RNF170, RNF20, RNF213, RNF217, RNF38, RNF44, RNF7, RNF8, RNFT1, RNMT, ROCK1, RORC, RPH3A, RPIA, RPL14, RPL22L1, RPL23A, RPL35A, RPP14, RPRD1A, RPS6KA2, RPS6KA3, RPS6KB2, RPUSD2,
RPUSD3, RRAGD, RRM2, RRN3, RRP1B, RSKR, RTCA, RTKN, RTL10, RTTN, RUFY2, RUFY3, RUNX1T1, S100PBP, SACK1G, SAE1, SALL1, SALL4, SAMD12, SAMTOR, SARAF, SARM1, SASS6, SBNO1, SCAMP5,
SCD, SCML1, SCML2, SCN8A, SCYL3, SDE2, SDHC, SEC11A, SEC14L1, SEC14L5, SEC24C, SECISBP2L, SELENON, SELENOT, SEMA4C, SENP2, SENP5, SEPTIN8, SERINC1, SERPINB9, SESN2, SESN3, SESTD1, SETD7, SETX,
SEZ6L, SFMBT1, SFSWAP, SFT2D3, SFXN2, SH3BGRL2, SH3TC1, SHC1, SHISA5, SHTN1, SIK1, SIMC1, SIRAL2, SIX4, SKIL, SLAMF6, SLC10A7, SLC11A2, SLC12A5, SLC12A9, SLC16A14, SLC16A4, SLC16A9, SLC1A4, SLC20A1,
SLC22A23, SLC25A12, SLC25A24, SLC25A32, SLC25A4, SLC25A40, SLC27A3, SLC2A12, SLC2A3, SLC30A1, SLC30A4, SLC30A6, SLC30A7, SLC31A1, SLC31A2, SLC35A2, SLC35B4, SLC35D2, SLC35D4, SLC35F5, SLC37A3, SLC37A4, SLC38A1, SLC38A9, SLC39A10,
SLC41A2, SLC45A4, SLC48A1, SLC4A7, SLC52A3, SLC5A6, SLC60A1, SLC60A2, SLC66A1, SLC6A1, SLC6A15, SLC6A17, SLC7A11, SLC7A6, SLCO1A2, SLCO5A1, SLF2, SLK, SLMAP, SLX1A, SLX1B, SMAD6, SMAP2, SMARCAD1, SMARCC1,
SMARCD1, SMC1A, SMCR8, SMG1, SMIM13, SMIM3, SMIM8, SMOC1, SMUG1, SMYD4, SNAP23, SNAPC1, SNRNP200, SNX1, SNX10, SNX11, SNX16, SNX25, SNX27, SNX30, SNX5, SOAT1, SOCS1, SOCS4, SOCS6,
SOCS7, SORBS1, SORT1, SOWAHA, SOWAHC, SOX13, SP1, SPATA13, SPATA2, SPATA6, SPCS3, SPIN1, SPINDOC, SPON2, SPOPL, SPPL2B, SPRED2, SPRING1, SPRY4, SPRYD4, SPRYD7, SPTBN1, SPTSSB, SRCAP, SRD5A1,
SRD5A3, SREBF2, SREK1, SREK1IP1, SRGN, SRL, SRP68, SRXN1, SSH1, SSX2IP, ST13, ST3GAL1, ST3GAL4, ST7, STARD13, STARD3NL, STARD4, STAT2, STAT3, STAU1, STBD1, STEAP2, STEAP3, STIMATE, STING1,
STK24, STK26, STK4, STK40, STOX2, STRBP, STX16-NPEPL1, STX17, STX2, STX3, STX6, STYX, SUB1, SUCLG2, SUCO, SUDS3, SUGT1, SULF2, SUOX, SUPT4H1, SUPT5H, SURF4, SUSD6, SUV39H1, SUV39H2,
SYK, SYNCRIP, SYNGR2, SYNJ1, SYNJ2BP, SYNPO2L, SYT1, SYT7, SZRD1, TAB2, TADA1, TADA2B, TAF5, TAF9B, TAOK1, TARBP2, TBC1D12, TBC1D13, TBC1D9B, TBKBP1, TBPL1, TBX5, TCEAL4, TCEAL8, TCF4,
TDP1, TECPR2, TENT2, TET2, TET3, TEX261, TFAP2A, TFRC, TGFBR1, TGFBR3, TGM2, TGOLN2, THBS1, THEM4, THEM6, THRA, TIA1, TIMM10B, TIMM17B, TK1, TK2, TLCD3A, TLN1, TLNRD1, TLR4,
TM7SF2, TM9SF3, TMC7, TMCO6, TMED10, TMED4, TMED5, TMEM121B, TMEM135, TMEM138, TMEM143, TMEM165, TMEM167A, TMEM167B, TMEM255A, TMEM256-PLSCR3, TMEM267, TMEM41A, TMEM41B, TMEM52B, TMEM65, TMOD2, TMPO, TMPPE, TMPRSS2,
TMTC3, TMX3, TNFAIP3, TNFRSF10B, TNFRSF1B, TNFSF10, TNFSF9, TNKS, TNRC6A, TNRC6B, TOB2, TOLLIP, TOM1L2, TOMM20, TOP2A, TOPBP1, TOR1AIP2, TP53, TP53I11, TP53INP1, TP53INP2, TPP1, TRABD, TRAF6, TRAM2,
TRANK1, TRAPPC1, TRAPPC10, TRIB1, TRIB2, TRIM13, TRIM32, TRIM33, TRIM37, TRIM41, TRIM5, TRIM65, TRIM71, TRIM9, TRPM4, TRRAP, TRUB1, TSC1, TSC22D2, TSC22D3, TSKU, TSPAN18, TSPAN3, TST, TTC17,
TTL, TTLL11, TTLL4, TTYH3, TUBB4A, TUBGCP3, TULP4, TUSC2, TWSG1, TXLNA, TXLNG, UBAP2L, UBE2B, UBE2D3, UBE2G2, UBE2O, UBE2R2, UBE4B, UBFD1, UBOX5, UBQLN4, UBR3, UBTD2, UBXN2B, UBXN8,
UFL1, UFM1, UGCG, UGGT1, UHRF1, ULK2, ULK3, UNC13C, UNC5A, UNG, UQCC2, USO1, USP10, USP12, USP21, USP24, USP38, USP44, USP47, USP9X, UST, UTP25, UTRN, UTY, VAMP3,
VAPA, VAPB, VASH2, VAV2, VAV3, VCF1, VCL, VEZT, VGLL3, VOPP1, VPS13B, VPS25, VPS26A, VPS33A, VPS37B, VSIG10, WAPL, WASHC4, WASL, WBP1, WBP2, WDFY3, WDR37, WDR41, WDR47,
WDR48, WDR6, WDR73, WIPF2, WIPI1, WIPI2, WNT2B, WNT9A, XIAP, XK, XKR7, XKR8, XPNPEP1, XPO6, XPOT, XRN1, XYLT2, YAF2, YAP1, YEATS2, YIPF3, YOD1, YTHDF3, YWHAE, YY1,
ZBTB10, ZBTB16, ZBTB21, ZBTB24, ZBTB26, ZBTB37, ZBTB39, ZBTB5, ZBTB6, ZC3H6, ZC3HAV1, ZCCHC10, ZCCHC24, ZCCHC3, ZCCHC9, ZDHHC16, ZDHHC9, ZFHX2, ZFHX4, ZFP36, ZFP36L1, ZFP37, ZFYVE16, ZFYVE26, ZKSCAN8,
ZMYM2, ZNF10, ZNF117, ZNF155, ZNF17, ZNF197, ZNF200, ZNF202, ZNF207, ZNF24, ZNF254, ZNF257, ZNF264, ZNF275, ZNF276, ZNF28, ZNF280B, ZNF318, ZNF341, ZNF343, ZNF354B, ZNF451, ZNF462, ZNF473, ZNF507,
ZNF512B, ZNF516, ZNF518A, ZNF526, ZNF543, ZNF566, ZNF585A, ZNF587, ZNF609, ZNF618, ZNF620, ZNF623, ZNF641, ZNF644, ZNF652, ZNF655, ZNF689, ZNF697, ZNF70, ZNF710, ZNF740, ZNF792, ZNF823, ZNF862, ZNF91,
ZNRF3, ZSCAN25, ZSCAN9, ZSWIM4, ZSWIM6, ZYG11B, ZYX, ZZZ3

microRNA: hsa-let-7i-5p
